Phenotype: normal shmoo formation
Species: Schizosaccharomyces pombe
Database: PomBase single-locus phenotype annotations
Description: A cellular process phenotype in which mating projection assembly is normal (i.e. indistinguishable from wild type).
Identifier: FYPO:0000573
Synonyms: normal conjugation tube formation; normal mating projection assembly; normal mating projection formation; normal shmoo assembly
Parent terms: is a normal cellular process

Genes whose perturbation gives this phenotype (4):
- fus1 (formin Fus1): fus1delta (deletion, microscopy) PMID:9606213; fus1-B20 (unknown, Not assayed or wild type, microscopy) PMID:9606213; fus1-B20 (unknown, Not assayed or wild type, microscopy) PMID:7791776; 1 more
- dni1 (tetraspan protein, claudin Dni1): dni1delta (deletion, microscopy) PMID:19627505
- cdc8 (tropomyosin): cdc8-F41 (amino_acid_mutation, Not assayed or wild type, microscopy) PMID:11952834
- cdc42 (Rho family GTPase Cdc42): cdc42+ (wild_type, Knockdown, microscopy) PMID:41855172; cdc42+ (wild_type, Overexpression, microscopy) PMID:41855172
